Sciurus aberti: curated Gene Ontology annotations
Source: UniProt-GOA
Evidence codes: ISS sequence or structural similarity

mitochondrial inner membrane (cellular component, GO:0005743)
- MT-CYB (Cytochrome b): located in, ISS
